Organism: Homo sapiens
Source: Enrichr library Rummagene transcription factors
Set type: gene sets mined from supplementary tables of open-access papers
Resource: https://rummagene.com/

Genes (45):
- ARHGAP18 (Rho GTPase activating protein 18)
- ASF1A (anti-silencing function 1A histone chaperone)
- CENPW (centromere protein W)
- CEP85L (centrosomal protein 85L)
- CLVS2 (clavesin 2)
- DCBLD1 (discoidin, CUB and LCCL domain containing 1)
- ECHDC1 (ethylmalonyl-CoA decarboxylase 1)
- FABP7 (fatty acid binding protein 7)
- FAM162B (family with sequence similarity 162 member B)
- FAM184A (family with sequence similarity 184 member A)
- GJA1 (gap junction protein alpha 1)
- GOPC (golgi associated PDZ and coiled-coil motif containing)
- GPRC6A (G protein-coupled receptor class C group 6 member A)
- HDDC2 (HD domain containing 2)
- HEY2 (hes related family bHLH transcription factor with YRPW motif 2)
- HINT3 (histidine triad nucleotide binding protein 3)
- HSF2 (heat shock transcription factor 2)
- KIAA0408 (KIAA0408)
- L3MBTL3 (L3MBTL histone methyl-lysine binding protein 3)
- LAMA2 (laminin subunit alpha 2)
- MAN1A1 (mannosidase alpha class 1A member 1)
- MCM9 (minichromosome maintenance 9 homologous recombination repair factor)
- MTCL3 (MTCL family member 3)
- NCOA7 (nuclear receptor coactivator 7)
- NKAIN2 (sodium/potassium transporting ATPase interacting 2)
- NUS1 (NUS1 dehydrodolichyl diphosphate synthase subunit)
- PKIB (cAMP-dependent protein kinase inhibitor beta)
- PLN (phospholamban)
- PTPRK (protein tyrosine phosphatase receptor type K)
- RFX6 (regulatory factor X6)
- RNF146 (ring finger protein 146)
- RNF217 (ring finger protein 217)
- ROS1 (ROS proto-oncogene 1, receptor tyrosine kinase)
- RSPO3 (R-spondin 3)
- SAMD3 (sterile alpha motif domain containing 3)
- SERINC1 (serine incorporator 1)
- SLC35F1 (solute carrier family 35 member F1)
- SMPDL3A (sphingomyelin phosphodiesterase acid like 3A)
- TBC1D32 (TBC1 domain family member 32)
- THEMIS (thymocyte selection associated)
- TMEM200A (transmembrane protein 200A)
- TPD52L1 (TPD52 like 1)
- TRDN (triadin)
- TRMT11 (tRNA methyltransferase 11)
- VGLL2 (vestigial like family member 2)

Gene list: PMC3348545-NIHMS263168-supplement-3.pdf-164-ZUFSP ZUP1
Study: PMC3348545
